GO term: NAD binding
Species: Candida parapsilosis CDC317
Database: Gene Ontology annotations
Description: Binding to nicotinamide adenine dinucleotide, a coenzyme involved in many redox and biosynthetic reactions; binding may be to either the oxidized form, NAD+, or the reduced form, NADH.
Identifier: GO:0051287
Synonyms: nicotinamide adenine dinucleotide binding
Parent terms: is a adenyl nucleotide binding
Child terms with annotated genes: NAD+ binding (4)
Aspect: molecular function
Evidence codes: IEA electronic annotation

Genes annotated directly: enables, IEA (26):
NUC2, CPAR2_110430, CPAR2_500830, CPAR2_203440, IDP1, CPAR2_200520, HOM2, GPD2, HST2, IDH1, LYS12, CPAR2_207700, NDH51, IDH2, HPD1, CPAR2_806620, TDH3, LEU2, IDP2, ARG5,6, GPD1, MAE1, SER33, IFM3, CPAR2_203450,
HIS4

Further genes annotated to more specific terms (3):
HST3, CPAR2_803900, CPAR2_106520
